# post-transcriptional gene silencing

Organism: Bos taurus
Source: Gene Ontology annotations
Aspect: biological process
Further genes annotated only to more specific terms: 318
Evidence codes: IEA electronic annotation

The inactivation of gene expression that occurs after transcription.

Genes annotated directly (3):
- PUM1 (pumilio RNA binding family member 1): involved in, IEA
- ELAVL1 (ELAV like RNA binding protein 1): involved in, IEA
- DICER1 (dicer 1, ribonuclease III): involved in, IEA

Identifier: GO:0016441
Synonyms: posttranscriptional gene silencing; PTGS
Parent terms: is a post-transcriptional regulation of gene expression; is a negative regulation of gene expression
Child terms with annotated genes: regulatory ncRNA-mediated post-transcriptional gene silencing (314); target-directed miRNA degradation (5)
